Gene list: Pneumonia eosinophilic
Species: Homo sapiens
Database: Enrichr library Rare Diseases GeneRIF ARCHS4 Predictions
Set type: genes associated with a disease
Resource: https://www.ncbi.nlm.nih.gov/gene/about-generif

Genes (200):
CCR5, HELZ2, IRF1, IRF5, CD68, ADAM8, EVI2B, PLBD1, GNAI2, TYMP, PTPN6, NFKB1, KLF13, ITGAM, TCIRG1, RPS6KA1, FPR1, PPM1M, PTAFR, LITAF, CD53, THEMIS2, NCF4, MYD88, GLIPR2,
ZC3H12A, APBB1IP, MPEG1, STXBP2, TRIM25, TNFRSF1B, CFP, DPEP2, PARVG, EFHD2, ALOX5, RHOG, MOB3A, MVP, SIGLEC1, NPL, TNIP1, PIK3R5, WIPF1, PILRA, TNFAIP2, IL17RA, IL4R, VSIR, NCF2,
CCR1, NINJ1, IRF9, LILRB3, LILRB2, VAV1, FERMT3, HLA-C, TLR8, LSP1, CYTH1, FGR, SELPLG, MX2, PIK3AP1, CCDC88B, SBNO2, ANXA11, ABTB1, PLEKHO1, STK40, RNF19B, SMAP2, C5AR1, HLA-A,
PIK3CD, NFKB2, STAT6, CTSZ, EMILIN2, DOK3, TYROBP, RASSF5, ARHGAP27, FMNL1, CTSS, GPR84, SECTM1, MAPKAPK2, TRAF1, GMIP, LRRC25, APOBR, TBXAS1, SIGLEC5, TLR2, OSCAR, LYN, CSF2RB, ITGAX,
PSTPIP1, NCF1B, IL6R, LILRB4, MGAT1, SLC15A3, NCKAP1L, ARRB2, CD4, TMEM127, TAP1, TYK2, PARP12, RIN3, NBEAL2, UNC93B1, ARHGEF1, AOAH, PPP1R18, PLEKHO2, TEP1, ADGRE5, EHD1, SIGLEC9, GBP2,
MYO1F, HLA-E, SQOR, SUN2, CSK, FCGRT, NFAM1, CYTH4, LILRB1, FCER1G, TGFB1, MYO9B, IL10RA, ELF4, CDC42SE1, NCF1, GPSM3, NCF1C, ADGRE2, ICAM1, CASP4, BCL3, LILRA6, EHBP1L1, SIRPA,
ARAP1, LCP1, GPR132, LAPTM5, MAN2B1, OGFR, ADA2, ACSL1, NADK, ARHGAP25, CEBPB, VASP, ARHGAP9, DOCK2, SH3BP1, ADCY7, NLRC5, CYBA, HCK, STX11, LGALS9, CORO1A, HCLS1, HLA-B, PLCB2,
AP5B1, ADORA2A, AKNA, RELB, WAS, DHX58, ARHGAP45, GRN, SIPA1, ARHGAP30, LCP2, TNFRSF14, NOD2, AMPD3, IFNGR2, SIGLEC14, SPI1, SLC43A2, PRKCD, AQP9, MYO1G, GRK2, HK3, ARHGAP4, PARP10
